Organism: Rattus norvegicus
Source: Gene Ontology annotations
Aspect: biological process
Evidence codes: ISO sequence orthology; ISS sequence or structural similarity

Genes annotated directly (2):
- Mpz (myelin protein zero): involved in, ISS; ISO
- Tmigd1 (transmembrane and immunoglobulin domain containing 1): acts upstream of or within, ISO

Further genes annotated to more specific terms (23):
Acan, Barx2, Bmpr1b, Ccn2, Chad, Col11a1, Col2a1, Fgf4, Fgf6, Mapk14, Mycn, Myf5, Otor, Pkd1, Ror2, Sox5, Sox6, Sox9, Sulf1, Tgfb2, Thra, Uncx, Wnt7a

GO term: cell aggregation
The clustering together and adhesion of initially separate cells to form an aggregate. Examples include the clustering of unicellular organisms or blood cells in suspension and the condensation of mesenchymal cells during cartilage formation.
Identifier: GO:0098743
Parent terms: is a cellular process
Child terms with annotated genes: cartilage condensation (23)
